Organism: Xenopus laevis
Source: Alliance of Genome Resources disease annotations
Evidence codes: IEA electronic annotation

Associated genes (2):
- hnrnpc.L (heterogeneous nuclear ribonucleoprotein C (C1/C2) L homeolog): implicated via orthology, IEA based on HNRNPC (Hsa)
- hnrnpc.S (heterogeneous nuclear ribonucleoprotein C (C1/C2) S homeolog): implicated via orthology, IEA based on HNRNPC (Hsa)

Disease: autosomal dominant intellectual developmental disorder 74
An autosomal dominant intellectual developmental disorder characterized by global developmental delay, including delay of gross and fine motor skills and speech delay, and variable subtle dysmorphic facial features that has material basis in heterozygous mutation in the HNRNPC gene on chromosome 14q11.
Identifier: DOID:0061047
Synonyms: MRD74
Parent terms: is a autosomal dominant intellectual developmental disorder
